Organism: Danio rerio
Source: Gene Ontology annotations
Aspect: biological process
Evidence codes: IBA biological aspect of ancestor

Genes annotated directly (1):
- gphra (golgi pH regulator A): involved in, IBA

Further genes annotated to more specific terms (10):
- atp6v0d1 (ATPase H+ transporting V0 subunit d1)
- si:ch73-173p19.2 (si:ch73-173p19.2)
- atp6v1h (ATPase H+ transporting V1 subunit H)
- atp6v0a1a (ATPase H+ transporting V0 subunit a1a)
- vma22 (vacuolar ATPase assembly factor VMA22)
- cln6a (CLN6 transmembrane ER protein a)
- snapin (SNAP associated protein)
- atp6v0a1b (ATPase H+ transporting V0 subunit a1b)
- tcirg1a (T cell immune regulator 1, ATPase H+ transporting V0 subunit a3a)
- atp6v0a2a (ATPase H+ transporting V0 subunit a2a)

GO term: intracellular pH reduction
Any process that reduces the internal pH of a cell, corresponding to an increase in hydrogen ion concentration.
Identifier: GO:0051452
Synonyms: cell pH reduction; cellular acidification; reduction of cellular pH; reduction of pH in cell
Parent terms: is a regulation of intracellular pH
Child terms with annotated genes: vacuolar acidification (10)
